phagosome-lysosome fusion
Caenorhabditis elegans, Gene Ontology annotations

The creation of a phagolysosome from a phagosome and a lysosome.

Identifier: GO:0090385
Parent terms: is a vesicle fusion; part of phagolysosome assembly
Child terms with annotated genes: phagosome-lysosome fusion involved in apoptotic cell clearance (4)
Aspect: biological process
Evidence codes: IBA biological aspect of ancestor

Genes annotated directly (1):
- rab-7 (Ras-related protein Rab-7a): involved in, IBA

Further genes annotated to more specific terms (4):
vps-18, lst-4, snx-6, snx-1
